Gene list: c4b
Species: Homo sapiens
Database: Harmonizome dataset GeneRIF Biological Term Annotations
Description: complement component 4B (Chido blood group). This gene encodes the basic form of complement factor 4, part of the classical activation pathway. The protein is expressed as a single chain precursor which is proteolytically cleaved into a trimer of alpha, beta, and gamma chains prior to secretion. The trimer provides a surface for interaction between the antigen-antibody complex and other complement components. The alpha chain may be cleaved to release C4 anaphylatoxin, a mediator of local inflammation. Deficiency of this protein is associated with systemic lupus erythematosus. This gene localizes to the major histocompatibility complex (MHC) class III region on chromosome 6. Varying haplotypes of this gene cluster exist, such that individuals may have 1, 2, or 3 copies of this gene. In addition, this gene exists as a long form and a short form due to the presence or absence of a 6.4 kb endogenous HERV-K retrovirus in intron 9. [provided by RefSeq, Jul 2008] (NCBI Entrez Gene Database, 721)
Set type: biological term
Association: gene-biological term associations from literature-supported statements describing functions of genes
Measurement: association by literature curation

Genes (18):
- C2 (complement C2)
- CFB (complement factor B)
- C3 (complement C3)
- FN1 (fibronectin 1)
- CFI (complement factor I)
- PROS1 (protein S)
- CFH (complement factor H)
- CR1 (complement C3b/C4b receptor 1 (Knops blood group))
- C4A (complement C4A (Chido/Rodgers blood group))
- C4BPA (complement component 4 binding protein alpha)
- CYP21A2 (cytochrome P450 family 21 subfamily A member 2)
- CRP (C-reactive protein)
- COLEC11 (collectin subfamily member 11)
- CD46 (CD46 molecule)
- TTR (transthyretin)
- PEPD (peptidase D)
- C4BPB (complement component 4 binding protein beta)
- C4B (complement C4B (Chido/Rodgers blood group))
